Organism: Xenopus tropicalis
Source: Alliance of Genome Resources disease annotations
Evidence codes: IEA electronic annotation

Associated genes (9):
- cd151 (CD151 molecule (Raph blood group)): implicated via orthology, IEA based on CD151 (Hsa)
- krt61 (keratin 61): implicated via orthology, IEA based on KRT5 (Hsa)
- krt17 (keratin 17): implicated via orthology, IEA based on KRT14 (Hsa); IEA based on KRT14 (Hsa), Krt14 (Mmu)
- mmp9.2 (matrix metallopeptidase 9 gene 2): marker via orthology, IEA based on MMP9 (Hsa)
- plec (plectin): implicated via orthology, IEA based on PLEC (Hsa)
- krt78.9 (keratin 78, gene 9): implicated via orthology, IEA based on KRT5 (Hsa)
- klhl24 (kelch like family member 24): implicated via orthology, IEA based on KLHL24 (Hsa)
- exph5 (exophilin 5): implicated via orthology, IEA based on EXPH5 (Hsa)
- dst (dystonin): implicated via orthology, IEA based on DST (Hsa)

Disease: epidermolysis bullosa simplex
An epidermolysis bullosa that is characterized by recurrent blistering at the level of the epidermis secondary to minor trauma, which can cause limited wounds, dehydration, electrolyte abnormalities, severe infection, among other issues, and has material basis in mutation in the KRT5, KRT14, or PLEC genes, which encode keratin and plectin proteins that provide resilience in skin.
Identifier: DOID:4644
Synonyms: Epidermolysis Bullosa Simplex, Cockayne Touraine Type
Parent terms: is a epidermolysis bullosa
Child terms with annotated genes: generalized severe epidermolysis bullosa simplex 1A (3); epidermolysis bullosa simplex 5A Ogna type (1); epidermolysis bullosa simplex 1C (1); generalized intermediate epidermolysis bullosa simplex 1B (1); epidermolysis bullosa simplex with muscular dystrophy (1); epidermolysis bullosa simplex 2F with mottled pigmentation (2)
